# Elevated urine N-acetyltyrosine level

Organism: Homo sapiens
Source: Human Phenotype Ontology gene annotations

The amount of N-acetyltyrosine in the urine, normalized for urine concentration, is above the upper limit of normal.

Genes with this phenotype in their diseases (2):
- HPD (4-hydroxyphenylpyruvate dioxygenase): Tyrosinemia type 3 (ORPHA:69723, occasional)
- TAT (tyrosine aminotransferase): tyrosinemia type II (OMIM:276600)

Identifier: HP:6000479
Parent terms: is a Increased aromatic amino acid level in urine
